# skeletal muscle cancer

Organism: Homo sapiens
Source: Rat Genome Database disease ontology annotations
Evidence codes: ISO sequence orthology

Genes annotated directly (1):
- MIR222 (microRNA 222): ISO PMID:23447020

Further genes annotated to more specific terms (58):
ACVR1, ALK, ANGPT2, ARID1A, ASPSCR1, BCOR, BRAF, BRCA2, BUB1B, CAD, CBL, CDKN2A, CNR1, CTCF, CTNNB1, DICER1, DMD, EP300, FBXW7, FGFR1, FGFR4, FOXO1, IGF2, KRAS, LRP1B,
MAP2K1, MSH6, MTOR, MYC, MYOD1, NF1, NOTCH1, NRAS, PAX3, PAX7, PIK3CA, PMS2, PTCH1, PTMA, PTPN11, PTPRS, RAD21, RAF1, RBM10, REST, RRAS2, SDHA, SDHC, SETD2, SLC67A1,
SMARCA4, SUFU, TIMM10, TP53, TP73, VEGFA, WWTR1, YAP1

Identifier: DOID:4043
Synonyms: malignant tumor of skeletal muscle
Parent terms: is a skeletal muscle neoplasm; is a muscle cancer
Child terms with annotated genes: rhabdomyosarcoma (56); alveolar soft part sarcoma (2)
